Organism: Mus musculus
Source: miEAA, miRBase Seed family mature

microRNAs (1):
- mmu-miR-7009-3p

microRNA set: CUUUUCC
